Organism: Homo sapiens
Source: miEAA, miRTarBase mature

microRNAs (30):
hsa-miR-130a-3p hsa-miR-130b-3p hsa-miR-144-5p hsa-miR-1468-3p hsa-miR-181b-2-3p hsa-miR-181b-3p hsa-miR-2681-5p hsa-miR-301a-3p hsa-miR-301b-3p hsa-miR-3117-5p hsa-miR-34c-3p hsa-miR-3616-5p hsa-miR-3666 hsa-miR-4295 hsa-miR-4420 hsa-miR-454-3p hsa-miR-4753-5p hsa-miR-4795-5p hsa-miR-497-3p hsa-miR-519a-3p hsa-miR-519b-3p hsa-miR-519c-3p hsa-miR-548aj-5p hsa-miR-548aw hsa-miR-548f-5p
hsa-miR-548g-5p hsa-miR-548x-5p hsa-miR-573 hsa-miR-6768-3p hsa-miR-6776-3p

microRNA set: ADARB2
